# alpha-mannosidosis

Organism: Homo sapiens
Source: Harmonizome dataset DISEASES Text-mining Gene-Disease Association Evidence Scores 2025
Set type: disease
Association: gene-disease associations from automated text-mining of biomedical literature
Measurement: association by text-mining

A lysosomal storage disease that has_material_basis_in deficiency of the alpha-D-manosidase enzyme resulting in the impairment of cell function from a build up of complex sugars derived from glycoproteins in the lysosome. (Human Disease Ontology, DOID_3413)

Genes (102):
- MAN2B1 (mannosidase alpha class 2B member 1)
- MAN2C1 (mannosidase alpha class 2C member 1)
- FUCA1 (alpha-L-fucosidase 1)
- MANBA (mannosidase beta)
- SGSH (N-sulfoglucosamine sulfohydrolase)
- IDUA (alpha-L-iduronidase)
- MAN2A1 (mannosidase alpha class 2A member 1)
- NAGLU (N-acetyl-alpha-glucosaminidase)
- GUSB (glucuronidase beta)
- PSAP (prosaposin)
- ARSB (arylsulfatase B)
- IDS (iduronate 2-sulfatase)
- GNPTG (N-acetylglucosamine-1-phosphate transferase subunit gamma)
- PPT1 (palmitoyl-protein thioesterase 1)
- CLN6 (CLN6 transmembrane ER protein)
- NPC2 (NPC intracellular cholesterol transporter 2)
- CLN3 (CLN3 lysosomal/endosomal transmembrane protein, battenin)
- GALNS (galactosamine (N-acetyl)-6-sulfatase)
- MAN2B2 (mannosidase alpha class 2B member 2)
- NPC1 (NPC intracellular cholesterol transporter 1)
- GLB1 (galactosidase beta 1)
- MFSD8 (major facilitator superfamily domain containing 8)
- ARSA (arylsulfatase A)
- NAGA (alpha-N-acetylgalactosaminidase)
- CTBS (chitobiase)
- MAN1B1 (mannosidase alpha class 1B member 1)
- CLN5 (CLN5 lysosomal BMP synthase)
- GLA (galactosidase alpha)
- ARSG (arylsulfatase G)
- GALC (galactosylceramidase)
- CLN8 (CLN8 transmembrane ER and ERGIC protein)
- TPP1 (tripeptidyl peptidase 1)
- FUCA2 (alpha-L-fucosidase 2)
- CTSA (cathepsin A)
- HGSNAT (heparan-alpha-glucosaminide N-acetyltransferase)
- GM2A (ganglioside GM2 activator)
- GNPTAB (N-acetylglucosamine-1-phosphate transferase subunits alpha and beta)
- REPS1 (RALBP1 associated Eps domain containing 1)
- MGAM (maltase-glucoamylase)
- SLC17A5 (solute carrier family 17 member 5)
- MAN2A2 (mannosidase alpha class 2A member 2)
- SI (sucrase-isomaltase)
- SMPD1 (sphingomyelin phosphodiesterase 1)
- LAMP2 (lysosome associated membrane protein 2)
- NGLY1 (N-glycanase 1)
- GNS (glucosamine (N-acetyl)-6-sulfatase)
- MANEA (mannosidase endo-alpha)
- VPS33A (VPS33A core subunit of CORVET and HOPS complexes)
- LAMP1 (lysosome associated membrane protein 1)
- ENGASE (endo-beta-N-acetylglucosaminidase)
- AGA (aspartylglucosaminidase)
- ASAH1 (N-acylsphingosine amidohydrolase 1)
- SUMF1 (sulfatase modifying factor 1)
- OGA (O-GlcNAcase)
- CTSD (cathepsin D)
- NEU1 (neuraminidase 1)
- CTNS (cystinosin, lysosomal cystine transporter)
- CCDC54 (coiled-coil domain containing 54)
- MAN1A1 (mannosidase alpha class 1A member 1)
- MOGS (mannosyl-oligosaccharide glucosidase)
- LIPA (lipase A, lysosomal acid type)
- MCOLN1 (mucolipin TRP cation channel 1)
- TBCK (TBC1 domain containing kinase)
- AP4S1 (adaptor related protein complex 4 subunit sigma 1)
- KIRREL2 (kirre like nephrin family adhesion molecule 2)
- GTPBP2 (GTP binding protein 2)
- AHDC1 (AT-hook DNA binding motif containing 1)
- VAC14 (VAC14 component of PIKFYVE complex)
- MAN1C1 (mannosidase alpha class 1C member 1)
- CALB1 (calbindin 1)
- UGCG (UDP-glucose ceramide glucosyltransferase)
- OPALIN (oligodendrocytic myelin paranodal and inner loop protein)
- UPK1A (uroplakin 1A)
- SLC19A3 (solute carrier family 19 member 3)
- CMYA5 (cardiomyopathy associated 5)
- ATP13A2 (ATPase cation transporting 13A2)
- OAT (ornithine aminotransferase)
- ZNF79 (zinc finger protein 79)
- ADSL (adenylosuccinate lyase)
- CHIT1 (chitinase 1)
- VPS13D (vacuolar protein sorting 13 homolog D)
- PSAPL1 (prosaposin like 1)
- SLC7A7 (solute carrier family 7 member 7)
- HMGCL (3-hydroxy-3-methylglutaryl-CoA lyase)
- TFEB (transcription factor EB)
- HEXA (hexosaminidase subunit alpha)
- DNAJC5 (DnaJ heat shock protein family (Hsp40) member C5)
- TUBB4A (tubulin beta 4A class IVa)
- CFAP36 (cilia and flagella associated protein 36)
- POMT1 (protein O-mannosyltransferase 1)
- AP4M1 (adaptor related protein complex 4 subunit mu 1)
- KCTD7 (potassium channel tetramerization domain containing 7)
- HEXB (hexosaminidase subunit beta)
- ASPA (aspartoacylase)
- IGF2R (insulin like growth factor 2 receptor)
- EHMT1 (euchromatic histone lysine methyltransferase 1)
- PSME4 (proteasome activator subunit 4)
- PDP2 (pyruvate dehydrogenase phosphatase catalytic subunit 2)
- ASXL3 (ASXL transcriptional regulator 3)
- TAS2R42 (taste 2 receptor member 42)
- UGT8 (UDP glycosyltransferase 8)
- SLC35F6 (solute carrier family 35 member F6)
